# 5q35 copy number variation

Organism: Homo sapiens
Source: Harmonizome dataset WikiPathways Pathways 2024
Set type: pathway
Association: protein-pathway associations from curated pathways
Measurement: association by literature curation

Genes (109):
MXD3 COX5B PTH BABAM2 COX6B1 COX6C COX7A1 PNPLA2 HIP1 GRK6 ZNF346 GRB2 ARFGAP2 PTPRN2 TMED10 RAB24 COX6A1 BRCA1 GAB1 MT-CO3 PTPN2 SLC34A1 COX7B COX8A NTN1
BARD1 FGFR4 SNCA MT-CO1 INPP5D USH1C DOK3 FGF1 EIF4E1B FAF2 GNAI1 FBXW7 KIAA1191 MAPK9 NOP16 MAGED1 DRD2 MYC HIC2 TRIAP1 EED SOS1 ABRAXAS1 UNC5A PRELID1
GNAI2 IGF1R MT-CO2 COX4I1 ANKS4B TMED2 COX5A FAM193B UIMC1 BABAM1 MAPK8 PDLIM7 MAPK10 NELFB H2AX BRCC3 CLTB NSD1 CXCR4 LMAN2 FGF19 FRS2 DBN1 MYO7B GRIN1
HIP1R GPRIN1 PLCG1 TPM2 TSPAN17 GRIN2B CAPN3 ABL1 ADAM10 ABHD5 PFN3 HK3 RNF44 CYP7A1 SIMC1 GNAI3 SNCB CDHR5 B4GALT7 KDM6B H3-3A SRC HIGD2A PRR7 ARL10
COX7C CDHR2 MAX PIK3R1 F12 TMED9 JUN RGS14 DDX41

Link: https://www.wikipathways.org/pathways/WP5380.html
